Organism: Drosophila melanogaster
Source: FlyBase phenotype annotations (phenotypic class, or the anatomical structure affected)

Genes whose perturbation gives this phenotype (1):
- Egfr (Epidermal growth factor receptor): Egfr<f7> PMID:28306127; Egfr<top-CA> PMID:28306127

Phenotype: posterior dorsal histoblast nest abdominal 6
Bilaterally-paired histoblast nest found in the epidermis of abdominal segment 6. This nest is found in a posterior dorsal position and contains approximately 6 cells.
Identifier: FBbt:00001815
Parent terms: is a posterior dorsal histoblast nest abdominal; part of larval abdominal segment 6
